# regulation of mast cell differentiation

Organism: Homo sapiens
Source: Harmonizome dataset GO Biological Process Annotations 2025
Set type: biological process
Association: gene-biological process associations from curated gene annotations
Measurement: association by literature curation

Any process that modulates the rate, frequency or extent of mast cell differentiation, the process in which a relatively unspecialized myeloid precursor cell acquires the specialized features of a mast cell. A mast cell is a cell that is found in almost all tissues containing numerous basophilic granules and capable of releasing large amounts of histamine and heparin upon activation. (Gene Ontology, GO_0060375)

Genes (1):
ZFPM1

Link: http://amigo.geneontology.org/amigo/term/GO:0060375
